Organism: Candida albicans SC5314
Source: Gene Ontology annotations
Aspect: molecular function
Evidence codes: IEA electronic annotation

Genes annotated directly (1):
- PDE2: enables, IEA

Further genes annotated to more specific terms (1):
PDE1

GO term: 3',5'-cyclic-nucleotide phosphodiesterase activity
Catalysis of the reaction: a nucleoside 3',5'-cyclic phosphate + H2O = a nucleoside 5'-phosphate.
Identifier: GO:0004114
Synonyms: 3',5' cyclic-nucleotide phosphodiesterase activity
Parent terms: is a cyclic-nucleotide phosphodiesterase activity
Child terms with annotated genes: 3',5'-cyclic-AMP phosphodiesterase activity (2); 3',5'-cyclic-GMP phosphodiesterase activity (2)
